regulation of substrate adhesion-dependent cell spreading
Sus scrofa, Gene Ontology annotations

Any process that modulates the frequency, rate or extent of substrate adhesion-dependent cell spreading.

Identifier: GO:1900024
Synonyms: regulation of cell spreading during cell substrate adhesion; regulation of substrate adhesion dependent cell spreading
Parent terms: is a regulation of cell-substrate adhesion
Regulates: regulates substrate adhesion-dependent cell spreading
Child terms with annotated genes: negative regulation of substrate adhesion-dependent cell spreading (7); positive regulation of substrate adhesion-dependent cell spreading (19)
Aspect: biological process
Evidence codes: IEA electronic annotation

Genes annotated directly (1):
- PKP2 (plakophilin 2): involved in, IEA

Further genes annotated to more specific terms (26):
- ABL1 (ABL proto-oncogene 1, non-receptor tyrosine kinase)
- AP1AR (adaptor related protein complex 1 associated regulatory protein)
- CALR (calreticulin)
- CARMIL1 (capping protein regulator and myosin 1 linker 1)
- CASS4 (Cas scaffold protein family member 4)
- CDC42 (cell division cycle 42)
- CIB1 (calcium and integrin binding 1)
- CRK (CRK proto-oncogene, adaptor protein)
- CRKL (CRK like proto-oncogene, adaptor protein)
- DMTN (dematin actin binding protein)
- DOCK5 (dedicator of cytokinesis 5)
- FERMT2 (FERM domain containing kindlin 2)
- GBP1 (guanylate binding protein 1)
- GSK3A (glycogen synthase kinase 3 alpha)
- ITGB1BP1 (integrin subunit beta 1 binding protein 1)
- KANK1 (KN motif and ankyrin repeat domains 1)
- MDK (midkine)
- MELTF (melanotransferrin)
- NRP1 (neuropilin 1)
- OLFM4 (olfactomedin 4)
- P4HB (prolyl 4-hydroxylase subunit beta)
- RAC3 (Rac family small GTPase 3)
- TACSTD2 (tumor associated calcium signal transducer 2)
- TESK1 (testis associated actin remodelling kinase 1)
- TRIOBP (TRIO and F-actin binding protein)
- UNC13D (unc-13 homolog D)
